Organism: Homo sapiens
Source: ChEA3 tissue library, other lower GI
Content: genes co-expressed with the factor in samples of this tissue

Co-expressed genes (300):
PLBD2, CUX1, ANTXR1, SERINC4, ALDH1L2, HCN2, MAMLD1, FAM167A, MASP1, FBLN5, CALD1, PPM1AP1, LPAR1, S1PR3, PDGFRB, TGFBI, RNF182, RP11-730A19.9, PCDHGB7, VAX2, SPOCK1, MAGOH3P, KIF26B, ULBP2, FBXL7,
PCDHGA12, CITED2, FADS2, PRKCA, CRISPLD2, TIMP2, ADRA1D, EDA2R, PXK, LOXL2, CYP2F2P, SLC2A10, KCTD7, AXL, CTIF, BACE1, FOXL2NB, SYPL2, EHD3, ZMAT3, RASL11B, TPP1, PCDHGB2, LOX, PCDHGA11,
MMP2, HOXD10, PCDHGA7, NID1, HSPB6, PCDHGA4, SLC1A5, STS, PRRX1, TRAM2, GJA3, WNT5A, PCDHGA3, GS1-184P14.2, AC000078.5, BDKRB2, CBS, EHD2, ASAP1, SH3PXD2A, SRPX2, TGFB1, GABRA5, UBAP2L, FHL2,
PCDHGB5, DKK3, DUSP7, KDELR3, RP11-589M4.4, BAG2, OTULINL, FKBP10, LTBP2, CHST2, PXDN, ZBTB4, SPMAP2L, NT5E, MXRA7, EPAS1, CALU, PEAR1, HTR1B, GORASP2, AFAP1, ARHGAP23, SPOCD1, SSC5D, PCDHGB1,
C14orf132, GLIS1, SLC6A9, RPS26P15, FNDC3A, MTND4P14, SLC16A2, RP11-100G15.7, MRC2, TWIST2, NID2, ZFP36L1, PCDHGA9, MPZL1, GPNMB, GARS1, HS3ST3A1, RP11-339B21.8, VASN, XPOT, FAM43A, FBXO10, DPY19L2P5, PDE7B, SETD7,
RP11-1348G14.6, DNM1P34, MMP14, SCN8A, MKX, GDF1, IGFBP4, STXBP1, TBL1X, MARCHF4, KLHL29, SHC3, PCOLCE, ACVR1, PIP5K1C, SLC7A11, CRTAP, CRTC3, ERMP1, CTD-2228K2.2, SNAI2, CDC42EP3, PCDHGA2, ECE1, TBC1D20,
LAMA1, F2R, CLMP, OR2S1P, TSKU, CGB7, CD248, PDE4B, THBS2, GNA12, YWHAQP6, STC2, EVC, C6orf89, LLNLR-271C9.1, MFAP4, MBNL2, PRNP, GPR176, FADS1, KLF7, OR1F2P, OLFML2A, CLIP3, MAP1LC3B,
NALF1, DRAM1, AC012065.5, KCTD10, DYM, PAPPA, RP11-989E6.13, LRRC3C, TULP3, TSHZ1, DPYSL2, VAT1L, LDLR, ST6GALNAC4P1, GLI2, ULBP3, LATS2, FAM124A, SH3PXD2B, DSEL, PDCD1LG2, CDK2AP1, KIRREL1, PATL1, RAI14,
OXTR, RASA3, GOLGA7, PWWP3B, IRS1, COX7CP1, RP5-878I13.2, SCD, COL5A1, NAV1, NR2F2, RP11-310H4.6, NETO1, KLF17P2, PSG1, CTB-60B18.22, EXT1, SYT11, MEF2D, AC004057.1, LRP12, CHST3, SST, IRX2, RP4-614C10.1,
RAB23, PLPPR2, PHF21A, VGLL3, FAM114A1, PCDHGB3, SLC41A1, RIPPLY1, ARCN1, LITAF, LRP1, MRAS, PCDHGA1, FAM180A, SEPTIN11, LINC02693, F3, CD83, NTF4, TEX261, SNX19, ZYX, DERL1, WNK1, FGF7,
C11orf87, CNTNAP1, ATP8B2, FSCN1, TEAD1, PCDHGA10, IRX2-DT, CTC-571O20.1, TSPAN5, MXRA8, UBE2V1, TBC1D3D, INSYN2B, ADAMTS2, ARHGAP24, LAYN, TPM4, RHBDD1, TMEM39A, SEC61A1, CNNM1, RND3, RP5-1142J19.2, RP5-884C9.3, GATAD2B,
NCOR2, LYNX1, BCL9L, PSG5, FAM131C, GAB2, LAMP1, RAB7A, DYRK3, PPP1R18, LIX1L, OGFRL1, GAL3ST2, TFAP2C, CDH4, MYADM, PARVA, CH17-472G23.1, ZSWIM5P1, VCL, SSTR1, KCND2, EGFR, RP11-438J1.1, HDAC4

Transcription factor: CREB3L2 (cAMP responsive element binding protein 3 like 2)
